EML1 (Homo sapiens): relations recorded in MSigDB transcription factor motif sets

EML1 has its expression controlled by FOXA1; FOXF2; FOXO1; FOXO4; HIF1A; MEIS1; MYOD1; PAX5; PAX8; PBX1; RFX1; TCF3; XBP1.